aldehyde dehydrogenase (nad) activity
Homo sapiens, Harmonizome dataset GO Molecular Function Annotations

Catalysis of the reaction: an aldehyde + NAD+ + H2O = an acid + NADH + H+. (Gene Ontology, GO_0004029)

Link: http://amigo.geneontology.org/amigo/term/GO:0004029
Set type: molecular function
Association: gene-molecular function associations from curated gene annotations
Measurement: association by literature curation

Genes (18):
ADH5 ALDH16A1 ALDH1A1 ALDH1A2 ALDH1A3 ALDH1B1 ALDH1L1 ALDH1L2 ALDH2 ALDH3A1 ALDH3A2 ALDH3B2 ALDH4A1 ALDH5A1 ALDH6A1 ALDH7A1 ALDH8A1 ALDH9A1
